Organism: Homo sapiens
Source: miEAA, miRPathDB GO Biological process mature

microRNAs (3):
- hsa-miR-153-3p
- hsa-miR-203a-3p
- hsa-miR-490-5p

microRNA set: cellular response to superoxide
